Gene list: nek8
Organism: Homo sapiens
Source: Harmonizome dataset GeneRIF Biological Term Annotations
Set type: biological term
Association: gene-biological term associations from literature-supported statements describing functions of genes
Measurement: association by literature curation
NIMA-related kinase 8. This gene encodes a member of the serine/threionine protein kinase family related to NIMA (never in mitosis, gene A) of Aspergillus nidulans. The encoded protein may play a role in cell cycle progression from G2 to M phase. Mutations in the related mouse gene are associated with a disease phenotype that closely parallels the juvenile autosomal recessive form of polycystic kidney disease in humans. [provided by RefSeq, Jul 2008] (NCBI Entrez Gene Database, 284086)

Genes (5):
- ANKS6 (ankyrin repeat and sterile alpha motif domain containing 6)
- NEK8 (NIMA related kinase 8)
- INVS (inversin)
- NPHP3 (nephrocystin 3)
- BICD2 (BICD cargo adaptor 2)
